Organism: Canis lupus familiaris
Source: Gene Ontology annotations
Aspect: biological process
Evidence codes: IBA biological aspect of ancestor; IEA electronic annotation

Genes annotated directly (1):
- TDRD12 (tudor domain containing 12): involved in, IBA; IEA

Further genes annotated to more specific terms (2):
- STRA8 (stimulated by retinoic acid 8)
- ING2 (inhibitor of growth family member 2)

GO term: germ-line stem cell division
The self-renewing division of a germline stem cell to produce a daughter stem cell and a daughter germ cell, which will divide to form the gametes.
Identifier: GO:0042078
Synonyms: germ-line stem cell renewal
Parent terms: is a stem cell division; part of germ cell development
Child terms with annotated genes: germline stem cell asymmetric division (2)
